Organism: Mus musculus
Source: miEAA, GO Annotations indirect mature

microRNAs (1):
- mmu-let-7b-5p

microRNA set: macromolecule transmembrane transporter activity (GO:0022884)
